GO0008301 dna binding bending
Homo sapiens, miEAA, miRWalk GO mature

microRNAs (96):
hsa-let-7a-5p hsa-let-7b hsa-let-7b-5p hsa-let-7c hsa-let-7c-5p hsa-let-7d-5p hsa-let-7e hsa-let-7e-5p hsa-let-7f-5p hsa-let-7g hsa-let-7g-5p hsa-miR-1-3p hsa-miR-100-5p hsa-miR-101-3p hsa-miR-106b-3p hsa-miR-122-5p hsa-miR-1229-3p hsa-miR-1236-3p hsa-miR-124-3p hsa-miR-125b-5p hsa-miR-128-3p hsa-miR-130b-3p hsa-miR-132-3p hsa-miR-134-5p hsa-miR-141-3p
hsa-miR-148a-3p hsa-miR-148b-3p hsa-miR-149-5p hsa-miR-153-3p hsa-miR-155-5p hsa-miR-15a-5p hsa-miR-15b-5p hsa-miR-181a-5p hsa-miR-181d-5p hsa-miR-182-5p hsa-miR-183-5p hsa-miR-185-5p hsa-miR-186-5p hsa-miR-188-5p hsa-miR-18a-3p hsa-miR-192-5p hsa-miR-193b-3p hsa-miR-196a-5p hsa-miR-197-3p hsa-miR-19b-3p hsa-miR-204-5p hsa-miR-20a-5p hsa-miR-21-5p hsa-miR-215-5p hsa-miR-218-5p
hsa-miR-22-3p hsa-miR-221-3p hsa-miR-222-3p hsa-miR-223-3p hsa-miR-23a-3p hsa-miR-24-3p hsa-miR-26a-5p hsa-miR-26b-5p hsa-miR-27a-3p hsa-miR-30a-5p hsa-miR-30b-5p hsa-mir-31 hsa-miR-31-5p hsa-miR-32-5p hsa-miR-320a-3p hsa-miR-324-5p hsa-miR-328-3p hsa-miR-335-5p hsa-miR-33a-5p hsa-miR-342-3p hsa-miR-346 hsa-miR-34a-5p hsa-miR-34b-3p hsa-miR-34c-5p hsa-miR-370-3p
hsa-miR-374a-5p hsa-miR-378a-3p hsa-miR-423-3p hsa-miR-425-5p hsa-miR-499a-5p hsa-miR-574-5p hsa-miR-590-3p hsa-miR-615-3p hsa-miR-652-3p hsa-miR-744-5p hsa-miR-760 hsa-miR-769-5p hsa-miR-877-3p hsa-miR-877-5p hsa-miR-9-5p hsa-miR-92a-3p hsa-miR-92b-3p hsa-miR-93-5p hsa-miR-940 hsa-miR-96-5p hsa-miR-98-5p
